# Pulmonary Venocclusive Disease

Organism: Homo sapiens
Source: Harmonizome dataset DisGeNET Gene-Disease Associations
Set type: disease
Association: gene-disease associations curated from genetic association studies
Measurement: genetic association by data aggregation from genome-wide association and other genetic association studies

Genes (8):
- ACVRL1 (activin A receptor like type 1)
- BMPR2 (bone morphogenetic protein receptor type 2)
- CHDH (choline dehydrogenase)
- EIF2AK4 (eukaryotic translation initiation factor 2 alpha kinase 4)
- ENG (endoglin)
- KCNK3 (potassium two pore domain channel subfamily K member 3)
- PAH (phenylalanine hydroxylase)
- TBX4 (T-box transcription factor 4)

Link: https://www.disgenet.org/browser/0/1/0/C3806932
